microRNA set: TBC1D31
Species: Homo sapiens
Database: miEAA, NPInter mature

microRNAs (11):
hsa-miR-23c hsa-miR-615-3p hsa-miR-23b-3p hsa-miR-519d-3p hsa-miR-93-3p hsa-miR-20b-3p hsa-miR-106a-3p hsa-miR-106b-3p hsa-miR-130a-3p hsa-miR-23a-3p hsa-miR-526b-3p
